# TCP10 (AT2G31070)

Organism: Arabidopsis thaliana
Source: AGRIS AtRegNet

Unconfirmed direct targets, activated, PMID 25265867 (1):
- VND7 (vascular related NAC-domain protein 7)
